# Capaaaa

Organism: Caenorhabditis elegans
Source: WormBase anatomy annotations

Embryonic cell of pedigree Capaaaa.

Genes expressed here (3):
- hcp-3 (Histone H3-like centromeric protein hcp-3): uncertain, WBPaper00005281
- hlh-1 (Myoblast determination protein 1 homolog): WBPaper00001358; WBPaper00002044
- pha-1 (F-box domain-containing protein;FTH domain-containing protein): WBPaper00002047

Identifier: WBbt:0005954
Parent terms: is a body wall muscle cell from C lineage; is a embryonic cell; is a VLL muscle
